MSANTD1 (Myb/SANT DNA binding domain containing 1)
Homo sapiens, ChEA3 tissue library, skin

Content: genes co-expressed with the factor in samples of this tissue

Co-expressed genes (300):
NCMAP, NLRP12, AC016712.1, PSPN, CCDC198, MYT1L, FRRS1L, HAMP, BCL2L15, BEND2, SPIB, TCF23, RP11-229P13.2, MRPS17P1, NPFFR1, RP11-804M7.1, AC110926.4, MEFV, HMGB1P39, CTD-2521M24.4, SLC26A8, RP11-58E21.1, SULT2A1, CYP1A2, PDCD6IPP2,
YWHAQP5, RP11-586D19.1, LINC03042, ATP1A4, CEACAM22P, ABHD1, DGKB, FCRL2, RPS6P20, SLC36A2, AC156455.2, VSIG1, MOBP, CYP3A43, CTC-281F24.3, RP11-566K19.12, SVOP, FCAR, ADGRD2, SCIMP, CTRC, ZNF713, RP11-809N15.3, STMND1, ASB18,
TPTE2P2, CFAP97D1, FFAR4, TMEM266, PRAM1, PPP5D1P, AP006285.1, AP006285.2, ZNF665, BNIP3P28, ZNF556, AC111200.2, RP11-124D2.7, KCNK3, SLC13A5, IZUMO2, WDR31, RP11-339B9.1, LRRD1, MORN3, LILRA2, ZIM3, TTC16, ZNF835, POLN,
CATSPERG, AC073065.3, CMB9-22P13.1, ANKRD62, PTCHD1, KCNG4, LGSN, AGXT, CLNK, CYP17A1, PDZD7, DNAJC5B, SLC19A4P, OLA1P2, TMEM105, PRR19, C5AR2, SPMIP5, CABP4, RP11-346I3.2, AC009967.3, ZBTB8B, CATIP, SMIM31, CFAP74,
ZNF382, ONECUT3, RP11-310N16.1, ST18, RHBG, RP11-77H9.1, CDC20B, KCTD19, NOS2P3, USHBP1, SAG, SIGLEC11, HSD17B13, PLEKHD1, GP2, F2RL3, IL12RB1, Z97634.3, RP11-307A17.2, ZNF674, TERB1, GFI1B, DHODH, AARD, RP11-1016B18.1,
FRMPD3, WNT9B, RP11-333E13.4, TSLIG3C, OTUD6A, PDE4C, RP11-44F14.1, MYCBPAP, MTCO1P25, RP13-130D24.1, IYD, OR51E2, MDS2, AMD1P4, RP11-820K3.3, IL10, TLR10, TMEM130, HCAR1, RP11-270M14.1, CDH17, ACBD7, AGBL4, TMEM78, TMEM145,
FAM9B, ZNF620, MKRN9P, ZNF785, AC010886.2, SLC52A1, HAP1, PRR27, PTGES3L, DACT3, ACOXL, MED15P9, SLC11A1, ZNF843, RP11-153I24.5, IZUMO1, VENTX, CA5A, AC074019.2, GSTT4, CRX, RBM22P2, NUGGC, RP5-1000K24.2, ZIK1P1,
TMEM213, PBOV1, MINAR2, PNLIPRP1, SCN3B, CCNB3P1, SLC7A9, WBP2NL, C2orf81, FLJ42102, WDR97, LRRC74B, DFFB, CTB-134H23.3, PDE6B, KIR3DX1, PLA2G2C, RP11-624J6.2, EXD1, ELOCP33, CTB-167G5.6, IAPP, KLB, STRC, FBXW12,
SLC28A2, TRIM73, ZNF396, CASP16P, CDH7, CTC-539A10.7, ABCC13, C1orf167, TMPRSS11BNL, RPLP0P2, CFAP92, TBXA2R, AGMAT, ZNF169, MTND1P10, CDH18, SPIRE2, TLL2, CHRNA7, CHST6, VENTXP4, KCNA7, ADAM29, C2orf92, ZNF554,
CHRNB4, CCDC62, KIF6, HMGB1P8, CIROZ, A1BG, PABIR3, ACTG1P9, FBXW10, MTND4P30, ABCC6, SLAMF6, SH2D6, RP11-1348G14.1, TAS2R4, NMNAT1, FAM153CP, ZNF969P, DAND5, ATP6V0D2, CTCFL, SEC14L4, RP11-347C12.3, GTF2IP7, SNTG1,
RP11-169L17.3, MTFMT, GOLGA6L22, C5AR1, SYT5, RP11-365F18.3, CTC-543D15.1, BCL2L14, DOCK8-AS1, POU5F1B, RP11-551L14.4, DIRAS2, GEMIN6, FAM227A, CREG2, IARS2P1, LILRB1, WFDC8, PRND, DRAXIN, CIBAR1P2, MRO, GRM6, RP11-15G8.1, FBXL18,
SRARP, KRTAP9-6, RP11-208P4.1, APOC1P1, RPS20P22, NKAP, XKR5, RASGRP3, LY9, SCN11A, ADRA1A, SPACA6, AL354828.1, CSTL1, RP11-111M22.2, ZNF383, SLC36A3, FER1L5, UPB1, PRSS40A, CD300LG, BSND, FAM74A4, AC019109.1, RP3-499B10.3
